# centrosome localization (GO:0051642)

Organism: Mus musculus
Source: miEAA, GO Annotations indirect mature

microRNAs (75):
mmu-miR-758-3p, mmu-miR-362-3p, mmu-miR-466a-5p, mmu-miR-149-5p, mmu-miR-7b-5p, mmu-miR-3064-5p, mmu-miR-1194, mmu-miR-105, mmu-miR-24-3p, mmu-miR-706, mmu-miR-297b-5p, mmu-miR-342-3p, mmu-miR-494-3p, mmu-miR-5114, mmu-miR-511-3p, mmu-miR-17-5p, mmu-miR-30e-5p, mmu-miR-291a-3p, mmu-miR-1894-5p, mmu-miR-484, mmu-miR-466d-5p, mmu-miR-3475-3p, mmu-miR-142a-3p, mmu-miR-466e-5p, mmu-miR-466f-3p,
mmu-miR-466i-3p, mmu-miR-425-5p, mmu-miR-5098, mmu-miR-329-3p, mmu-miR-298-5p, mmu-miR-9-5p, mmu-miR-532-3p, mmu-miR-466o-3p, mmu-miR-539-5p, mmu-miR-380-3p, mmu-miR-223-3p, mmu-miR-1971, mmu-miR-466k, mmu-miR-764-3p, mmu-miR-297a-5p, mmu-miR-3087-3p, mmu-miR-5133, mmu-miR-709, mmu-miR-26a-5p, mmu-miR-150-5p, mmu-miR-330-5p, mmu-miR-302b-3p, mmu-miR-466p-5p, mmu-miR-302a-3p, mmu-miR-302d-3p,
mmu-miR-3085-3p, mmu-miR-208a-5p, mmu-miR-3470b, mmu-miR-344b-3p, mmu-miR-340-5p, mmu-miR-3113-5p, mmu-miR-320-3p, mmu-miR-294-3p, mmu-miR-3110-5p, mmu-miR-466m-3p, mmu-miR-1198-5p, mmu-miR-181a-5p, mmu-miR-295-3p, mmu-miR-1981-5p, mmu-miR-1187, mmu-miR-665-3p, mmu-miR-466l-5p, mmu-miR-1896, mmu-miR-377-3p, mmu-miR-5125, mmu-miR-297c-5p, mmu-miR-5127, mmu-miR-124-3p, mmu-miR-326-3p, mmu-miR-466i-5p
